THRA (thyroid hormone receptor alpha)
Homo sapiens, ChEA3 tissue library, liver

Content: genes co-expressed with the factor in samples of this tissue

Co-expressed genes (300):
G6PC3, G6PD, HSD17B1P1, TKT, APC2, INTS1, EEF2, ABCF2, BSG, HECW1, RAVER1, SENP3, CBX6, PLEC, NELFB, GAS2L1, TMEM250, DVL2, PLCD3, PRR25, GALNT10, RABL6, POLD1, LRFN4, ALDH3B1,
NCOR2, PFAS, SLC25A6, ABCC1, PTPRU, FBXL16, CHAF1A, CAD, TTC7A, ZNF282, EVI5L, FXR2, FLYWCH2, MLLT1, TRIM28, CIZ1, TAF6, SLC41A1, CDC25B, FBF1, PLEKHH3, YBX1, NXPH4, HASPIN, NUMBL,
MAP7D1, DHX37, INCENP, STXBP1, RP11-573D15.1, ANKRD13B, DCTN1, GTF2F1, TSSK5P, RPL8, DHX30, TOB2, GPC1, HCFC1, TRIM65, OGDH, SSRP1, GJD3, ARHGAP39, CDH24, P2RX6, HPCAL1, ABL1, DNAAF5, MCM2,
HPS6, NCAPD2, LMNA, HAGHL, KIAA1549, CTD-2228K2.1, TTLL12, SBF1, NCDN, CCDC78, USP5, SETD1A, MAML1, PPM1G, PKM, IQSEC2, NONO, CENPB, RPLP0, SNX12, ANKRD52, RECQL4, NKAIN1P1, PIK3R2, PIP5K1C,
RAI1, NCKAP5L, IP6K1, ESS2, GTF3C5, POP1, WDR4, SMARCA4, PDXK, IGFL1P1, EFTUD2, POLR2A, CBX2, TONSL, HCN2, PRPF8, POLR1A, MAFG, NACC1, CDC45, ADGRL1, ADGRB2, RBM15B, CUEDC1, RPTOR,
TRAF7, NDOR1, NUP188, EXO1, SNRNP200, IRAK1, LARP1, ABCB9, MCM4, KSR1, GCN1, MED12, SF3A1, ORC1, SLC1A5, FAM234A, NLE1, HOXC9, FARSA, GPRIN1, EIF3B, LDHB, RPSA, A4GALT, TCOF1,
AC090094.1, RAB35, HNRNPUL2-BSCL2, AP1B1, TMEM201, HNRNPUL1, ELK1, ELF4, DNM2, KANK2, SLC41A3, CDK16, KIF18B, ZBTB47, DDX23, TUBG1, TSC22D4, JADE2, AMBRA1, DDX54, EIF3F, DNMT1, PTBP1, OXCT1, FBXL18,
LDB1, PFKM, CTB-50L17.10, FAM171A2, PODXL2, CHD3, AJM1, PIGS, NPM1, ADCY3, CDR2L, SORT1, PLCB3, FGD1, TOR4A, CDT1, MCM7, VARS1, LAS1L, MRTFA, ZMYND19, SLC7A5, KIAA0930, GPR156, FNDC10,
NCAPH, PITPNM1, RRP1B, IPO13, AHRR, ZNF777, GEMIN4, LONP1, RCC2, CDCA4, SRGAP2D, NF2, FOXM1, KIF7, DDX49, GTSE1, KLHL26, SSR4P1, MCM3, ALPP, NOC2L, UHRF1, RP11-262H14.5, AL034550.1, BASP1,
HOMER3, RPL12, SYDE1, PPP1R3F, HSD17B1, MYBL2, TICRR, HR, POLR3H, AKR1B1, PTPRS, MCRS1, POLDIP3, LMO1, RHOV, GDF11, UBTF, BRPF1, EXTL1, EHMT2, CAMSAP1, PKD1, EEF1G, TRAIP, RFXANK,
RNF40, DMWD, IFT140, USP22, HMGXB3, HPDL, ENTREP3, SMCR8, PTPA, RACGAP1, UCK2, ATAD3A, MPP3, TWNK, SF3B3, ZNF213, PRKDC, PRRC2A, CYB561A3, H3-4, ATRIP, RP11-106M3.5, KHSRP, UNC45A, MTA2,
MED22, AL589743.1, URM1, HMG20B, PHF19, RUVBL1, MED24, SMARCD3, GLIS2, C1orf216, TRIP13, ATP13A1, SPECC1, LLNLR-271C9.1, BRF1, GTF3C4, VPS18, TIGD5, ZNF142, GNB2, FOXK1, CDC6, ZNF865, NCS1, JRK
